# abolished transcription from CRE promoter during cellular response to miconazole

Organism: Schizosaccharomyces pombe
Source: PomBase single-locus phenotype annotations

A cellular process phenotype observed in the vegetative growth phase of the life cycle in which transcription from a promoter that contains one or more CRE elements does not occur during a cellular response to miconazole.

Genes whose perturbation gives this phenotype (1):
- atf1 (Atf-CREB family transcription factor Atf1): atf1delta (deletion, reporter gene assay) PMID:26108447

Identifier: FYPO:0005500
Synonyms: abolished transcription from CRE promoter during cellular response to miconazole during vegetative growth; transcription from CRE promoter abolished during cellular response to miconazole
Parent terms: is a abolished transcription from CRE promoter
